Compound: Chrysoeriol
Species: Homo sapiens
Database: DSigDB
Evidence: PubChem bioassay activity

Targets (4):
- GSK3A (glycogen synthase kinase 3 alpha): AC50_uM 3.648 uM
- IL1B (interleukin 1 beta)
- SENP8 (SUMO peptidase family member, NEDD8 specific)
- TDP1 (tyrosyl-DNA phosphodiesterase 1): Potency 20.5962 uM
